Abnormal Renal/Urinary System Morphology MP:0000516
Mus musculus, Enrichr library MGI Mammalian Phenotype Level 4 2024

Set type: genes associated with a phenotype
Resource: http://www.informatics.jax.org/

Genes (17):
Tns2 Hoxa13 Gata2 THUMPD3-AS1 Dmtf1 Gata5 Lifr Scn9a Foxc1 ZNG1A Agtr2 Cldn4 Dact1 Bmp4 Lzts2 Sgpl1 Dis3l2
